Set: PMC6599034 F2
Species: Homo sapiens
Database: Enrichr library PFOCR Pathways 2023
Study: PMC6599034
Set type: genes read from a pathway figure of a published paper
Resource: https://pfocr.wikipathways.org/

Genes (20):
TERT GALM ATM CDH2 FOXM1 SPEN ATR BARD1 STAR APLF PLK1 POLL FANCC CP GAA MTOR TRA FANCE MYC CLOCK
